Organism: Arabidopsis thaliana
Source: Gene Ontology annotations
Aspect: molecular function
Evidence codes: IEA electronic annotation

Genes annotated directly (1):
- AT1G09010 (glycoside hydrolase family 2 protein): enables, IEA

GO term: mannosylglycoprotein endo-beta-mannosidase activity
Catalysis of the hydrolysis of the alpha-D-mannosyl-(1->6)-beta-D-mannosyl-(1->4)-beta-D-N-acetylglucosaminyl-(1->4)-beta-D-N-acetylglucosaminyl sequence of glycoprotein to alpha-D-mannosyl-(1->6)-D-mannose and beta-D-N-acetylglucosaminyl-(1->4)-beta-D-N-acetylglucosaminyl sequences.
Identifier: GO:0033947
Parent terms: is a beta-mannosidase activity
